# septation following abnormal chromosome segregation, with binucleate and anucleate compartment formation during cellular response to hydroxyurea

Organism: Schizosaccharomyces pombe
Source: PomBase single-locus phenotype annotations

An inviable phenotype observed in the vegetative growth phase of the life cycle in which a cell undergoes septation despite abnormal chromosome segregation, producing inviable daughter cells, and in which the septum forms in a position that partitions both nuclei into one compartment, when a cell is exposed to hydroxyurea. Cell separation may or may not be completed.

Genes whose perturbation gives this phenotype (1):
- rad26 (ATR checkpoint kinase regulatory subunit Rad26): rad26.a14 (amino_acid_insertion, Not assayed or wild type, microscopy) PMID:9154809

Identifier: FYPO:0003823
Synonyms: septation following abnormal chromosome segregation, with anucleate cell formation during cellular response to hydroxyurea during vegetative growth; septation following abnormal chromosome segregation, with binucleate cell formation during cellular response to hydroxyurea
Parent terms: is a monoseptate vegetative cell with binucleate and anucleate compartments
